# ETV1 (ETS variant transcription factor 1) (part 3 of 3)

Organism: Homo sapiens
Source: TFLink, small- and large-scale evidence

Targets, continued:
REPS1, RER1, RERE, RESF1, REST, RETREG2, RETREG3, RETSAT, REV1, REV3L, REX1BD, REXO1, REXO2, REXO4, REXO5, RFC1, RFC2, RFC3, RFC4, RFC5, RFESD, RFFL, RFK, RFLNA, RFNG,
RFPL2, RFT1, RFTN1, RFWD3, RFX1, RFX2, RFX3, RFX5, RFX6, RFX7, RFX8, RFXANK, RGCC, RGL1, RGL2, RGL3, RGMB, RGP1, RGS10, RGS12, RGS14, RGS16, RGS19, RGS20, RGS3,
RGS5, RHBDD1, RHBDD2, RHBDD3, RHBDF1, RHBDF2, RHCE, RHCG, RHEB, RHNO1, RHOBTB2, RHOBTB3, RHOC, RHOD, RHOF, RHOG, RHOJ, RHOQ, RHOT1, RHOT2, RHPN1, RIBC1, RIC1, RIC3, RIC8A,
RIC8B, RICTOR, RIDA, RIGI, RILP, RILPL1, RILPL2, RIMKLB, RIMOC1, RIN1, RIN2, RIN3, RING1, RINL, RINT1, RIOK1, RIOK3, RIPK2, RIPK4, RIPOR1, RIPOR3, RIT1, RITA1, RLIG1, RLIM,
RMC1, RMDN1, RMI1, RMI2, RMND1, RMND5B, RMP64, RNASE4, RNASEH1, RNASEH2A, RNASEH2B, RNASEH2C, RNASET2, RND3, RNF10, RNF103, RNF11, RNF113A, RNF115, RNF121, RNF123, RNF125, RNF126, RNF130, RNF135,
RNF138, RNF139, RNF14, RNF144B, RNF145, RNF146, RNF152, RNF157, RNF166, RNF167, RNF168, RNF170, RNF181, RNF185, RNF187, RNF19A, RNF19B, RNF2, RNF20, RNF207, RNF213, RNF214, RNF215, RNF216, RNF217,
RNF220, RNF224, RNF24, RNF25, RNF31, RNF32, RNF34, RNF38, RNF4, RNF40, RNF41, RNF43, RNF44, RNF6, RNF7, RNFT1, RNFT2, RNGTT, RNH1, RNMT, RNPEP, RNPEPL1, RNPS1, RO60, ROBO1,
ROBO2, ROBO3, ROBO4, ROCK1, ROCK2, ROGDI, ROM1, ROMO1, ROR1, ROR2, RORA, RORB, ROS1, RP2, RP9, RPA1, RPA2, RPA3, RPAIN, RPAP1, RPAP2, RPE, RPF1, RPF2, RPGR,
RPGRIP1, RPGRIP1L, RPH3AL, RPIA, RPL10, RPL10A, RPL11, RPL12, RPL13, RPL13A, RPL15, RPL17, RPL17-C18orf32, RPL18, RPL19, RPL21, RPL22L1, RPL23, RPL23A, RPL24, RPL26, RPL26L1, RPL27, RPL27A, RPL28,
RPL29, RPL3, RPL30, RPL31, RPL32, RPL34, RPL35, RPL35A, RPL36, RPL36A, RPL36A-HNRNPH2, RPL36AL, RPL37, RPL37A, RPL38, RPL39, RPL39L, RPL3L, RPL4, RPL41, RPL6, RPL7, RPL7A, RPL7L1, RPL8,
RPL9, RPLP1, RPLP2, RPN2, RPP14, RPP21, RPP25, RPP25L, RPP40, RPRD1A, RPRD1B, RPRML, RPS10, RPS10-NUDT3, RPS11, RPS12, RPS13, RPS14, RPS15, RPS15A, RPS16, RPS17, RPS18, RPS19, RPS19BP1,
RPS20, RPS21, RPS24, RPS25, RPS26, RPS27, RPS27A, RPS27L, RPS3, RPS3A, RPS4X, RPS4Y1, RPS5, RPS6, RPS6KA1, RPS6KA2, RPS6KA3, RPS6KA4, RPS6KB2, RPS6KC1, RPS6KL1, RPS7, RPS9, RPSA, RPUSD1,
RPUSD3, RRAGA, RRAGC, RRAGD, RRAS, RRBP1, RREB1, RRM1, RRM2, RRM2B, RRN3, RRP1, RRP12, RRP15, RRP1B, RRP36, RRP7A, RRP8, RRP9, RRS1, RSAD1, RSAD2, RSBN1, RSBN1L, RSF1,
RSL1D1, RSL24D1, RSPH1, RSPH14, RSPH3, RSPRY1, RSRC1, RSRC2, RSRP1, RSU1, RTBDN, RTCA, RTEL1, RTEL1-TNFRSF6B, RTF2, RTKN, RTKN2, RTL10, RTL8A, RTL8B, RTL8C, RTN2, RTN4, RTN4R, RTN4RL1,
RTRAF, RTTN, RUBCN, RUFY1, RUFY2, RUFY3, RUNDC1, RUNX1, RUNX1T1, RUNX2, RUNX3, RUSC1, RUSC2, RUSF1, RUVBL1, RUVBL2, RWDD1, RWDD2A, RWDD2B, RWDD3, RWDD4, RXFP4, RXRA, RXRB, RXYLT1,
RYBP, RYK, RYR1, S100A1, S100A10, S100A11, S100A13, S100A16, S100A2, S100A5, S100A6, S100P, S100PBP, S100Z, S1PR2, S1PR3, S1PR5, SAAL1, SACK1A, SACK1G, SACK1H, SACM1L, SACS, SAE1, SAFB2,
SALL2, SAMD10, SAMD11, SAMD13, SAMD14, SAMD15, SAMD3, SAMD4A, SAMD4B, SAMD8, SAMD9L, SAMM50, SAMSN1, SAMTOR, SANBR, SAP130, SAP18, SAP25, SAP30, SAP30BP, SAP30L, SAPCD2, SAR1A, SAR1B, SARM1,
SARS1, SARS2, SART1, SART3, SASS6, SAT1, SAT2, SATB1, SAV1, SAXO1, SAXO2, SAXO4, SAXO6, SBDS, SBF2, SBK1, SBK3, SBNO1, SBNO2, SCAF1, SCAF11, SCAF4, SCAF8, SCAI, SCAMP1,
SCAMP2, SCAMP3, SCAMP4, SCAMP5, SCAND1, SCAND3, SCAP, SCARB1, SCARB2, SCARF2, SCD, SCFD1, SCFD2, SCG3, SCG5, SCGB2B2, SCIN, SCLT1, SCLY, SCMH1, SCML1, SCN1B, SCN5A, SCN9A, SCNM1,
SCNN1A, SCO1, SCO2, SCOC, SCP2, SCRIB, SCRN2, SCRN3, SCRT1, SCUBE1, SCUBE2, SCUBE3, SCYL2, SCYL3, SDAD1, SDC1, SDC2, SDCBP, SDCBP2, SDCCAG8, SDE2, SDF2, SDF2L1, SDF4, SDHAF1,
SDHAF2, SDHAF3, SDHB, SDHC, SDK1, SDK2, SDR39U1, SDR42E1, SDSL, SEC11A, SEC11C, SEC13, SEC14L1, SEC14L2, SEC14L5, SEC16A, SEC22A, SEC22B, SEC22C, SEC23A, SEC23B, SEC23IP, SEC24A, SEC24B, SEC24C,
SEC31A, SEC61A1, SEC61G, SEC63, SECISBP2, SECISBP2L, SECTM1, SEH1L, SEL1L, SEL1L3, SELENBP1, SELENOH, SELENOK, SELENOM, SELENON, SELENOO, SELENOS, SELENOW, SELL, SEM1, SEMA3A, SEMA3B, SEMA4A, SEMA4B, SEMA4C,
SEMA4D, SEMA4F, SEMA5A, SEMA5B, SEMA6A, SEMA6D, SEMA7A, SEMG2, SENP1, SENP2, SENP3-EIF4A1, SENP5, SENP7, SEPHS1, SEPHS2, SEPTIN1, SEPTIN10, SEPTIN11, SEPTIN2, SEPTIN4, SEPTIN5, SEPTIN7, SEPTIN8, SEPTIN9, SERAC1,
SERBP1, SERGEF, SERINC1, SERINC3, SERINC4, SERINC5, SERP1, SERPINA1, SERPINB1, SERPINB4, SERPINB6, SERPINB8, SERPINE1, SERPINH1, SERPINI1, SERTAD1, SERTAD2, SERTAD3, SERTAD4, SESN1, SET, SETBP1, SETD1A, SETD1B, SETD2,
SETD3, SETD4, SETD5, SETD6, SETD7, SETD9, SETDB1, SETDB2, SETX, SEZ6L2, SF1, SF3A1, SF3A2, SF3A3, SF3B1, SF3B2, SF3B3, SF3B4, SF3B5, SF3B6, SFI1, SFMBT1, SFMBT2, SFN, SFPQ,
SFR1, SFSWAP, SFT2D1, SFT2D2, SFT2D3, SFTA2, SFXN1, SFXN4, SFXN5, SGCZ, SGK1, SGK3, SGMS1, SGO1, SGO2, SGPL1, SGPP1, SGSH, SGSM1, SGSM2, SGTA, SH2B1, SH2B2, SH2B3, SH2D2A,
SH2D3A, SH2D4A, SH2D4B, SH2D5, SH2D6, SH2D7, SH3BGRL, SH3BGRL3, SH3BP1, SH3BP2, SH3BP4, SH3BP5, SH3BP5L, SH3D19, SH3GL1, SH3GLB1, SH3KBP1, SH3PXD2B, SH3RF1, SH3RF2, SH3RF3, SH3TC1, SH3TC2, SH3YL1, SHANK2,
SHARPIN, SHB, SHBG, SHC1, SHC3, SHC4, SHD, SHISA2, SHISA5, SHISA8, SHISA9, SHKBP1, SHLD1, SHLD2, SHLD3, SHMT2, SHOC2, SHOX2, SHPK, SHQ1, SHROOM1, SHROOM2, SHROOM3, SIAE, SIAH2,
SIDT2, SIGIRR, SIGLEC15, SIGLECL1, SIGMAR1, SIK2, SIK3, SIKE1, SIL1, SIM2, SIN3A, SIN3B, SINHCAF, SIPA1, SIPA1L1, SIPA1L3, SIRAL2, SIRPA, SIRPB1, SIRPG, SIRT1, SIRT2, SIRT3, SIRT5, SIRT6,
SIRT7, SIX2, SIX4, SIX5, SKA1, SKA3, SKAP2, SKI, SKIC2, SKIC3, SKIC8, SKIDA1, SKIL, SKP2, SLA, SLAIN2, SLBP, SLC10A3, SLC11A2, SLC12A1, SLC12A2, SLC12A4, SLC12A5, SLC12A6, SLC12A7,
SLC12A8, SLC12A9, SLC14A1, SLC15A4, SLC16A13, SLC16A2, SLC16A3, SLC16A4, SLC16A5, SLC16A6, SLC16A7, SLC17A7, SLC18B1, SLC19A1, SLC19A2, SLC19A3, SLC1A4, SLC1A5, SLC1A7, SLC20A1, SLC20A2, SLC22A11, SLC22A15, SLC22A2, SLC22A23,
SLC22A24, SLC22A4, SLC22A5, SLC22A8, SLC24A1, SLC25A1, SLC25A10, SLC25A11, SLC25A14, SLC25A15, SLC25A16, SLC25A19, SLC25A20, SLC25A22, SLC25A23, SLC25A24, SLC25A25, SLC25A26, SLC25A29, SLC25A3, SLC25A32, SLC25A33, SLC25A35, SLC25A37, SLC25A38,
SLC25A39, SLC25A4, SLC25A40, SLC25A42, SLC25A43, SLC25A44, SLC25A45, SLC25A46, SLC25A5, SLC25A51, SLC25A53, SLC25A6, SLC26A11, SLC26A2, SLC26A4, SLC26A5, SLC26A6, SLC26A9, SLC27A1, SLC27A2, SLC27A3, SLC27A5, SLC27A6, SLC29A1, SLC29A2,
SLC29A3, SLC2A1, SLC2A10, SLC2A11, SLC2A3, SLC2A4, SLC2A4RG, SLC2A6, SLC2A7, SLC2A8, SLC2A9, SLC30A1, SLC30A10, SLC30A4, SLC30A5, SLC30A6, SLC30A7, SLC30A9, SLC31A1, SLC33A1, SLC33A2, SLC34A1, SLC35A1, SLC35A2, SLC35A3,
SLC35A4, SLC35A5, SLC35B1, SLC35B2, SLC35B3, SLC35B4, SLC35C1, SLC35D1, SLC35D2, SLC35D3, SLC35D4, SLC35E1, SLC35E3, SLC35F2, SLC35F3, SLC35F5, SLC35F6, SLC35G1, SLC35G2, SLC35G6, SLC35H1, SLC36A1, SLC37A1, SLC37A2, SLC37A3,
SLC38A1, SLC38A10, SLC38A12, SLC38A2, SLC38A5, SLC38A6, SLC38A7, SLC38A9, SLC39A1, SLC39A11, SLC39A13, SLC39A14, SLC39A3, SLC39A4, SLC39A6, SLC39A7, SLC39A8, SLC39A9, SLC3A2, SLC41A1, SLC41A3, SLC43A1, SLC43A2, SLC43A3, SLC44A1,
SLC44A3, SLC44A4, SLC45A3, SLC45A4, SLC48A1, SLC49A4, SLC4A11, SLC4A1AP, SLC4A2, SLC4A3, SLC4A4, SLC4A7, SLC50A1, SLC51B, SLC52A2, SLC52A3, SLC5A1, SLC5A2, SLC5A6, SLC60A1, SLC60A2, SLC61A1, SLC66A2, SLC66A3, SLC67A1,
SLC67A2, SLC68A1, SLC6A1, SLC6A18, SLC6A6, SLC71A2, SLC75A1, SLC7A11, SLC7A6, SLC7A6OS, SLC7A7, SLC8A2, SLC8B1, SLC9A1, SLC9A2, SLC9A5, SLC9A6, SLC9A8, SLC9B1, SLC9B2, SLC9D1, SLCO2A1, SLCO3A1, SLCO4A1, SLCO4C1,
SLCO5A1, SLF1, SLF2, SLFN12, SLFN12L, SLFN13, SLFN5, SLIRP, SLIT1, SLIT3, SLITRK3, SLK, SLMAP, SLTM, SLU7, SLX4, SLX4IP, SLX9, SMAD1, SMAD2, SMAD3, SMAD4, SMAD5, SMAD6, SMAD7,
SMAGP, SMAP1, SMAP2, SMARCA1, SMARCA2, SMARCA4, SMARCAD1, SMARCAL1, SMARCC1, SMARCC2, SMARCD1, SMARCD2, SMARCD3, SMARCE1, SMC1A, SMC2, SMC4, SMC5, SMC6, SMCHD1, SMCO3, SMCO4, SMCR8, SMG5, SMG6,
SMG7, SMG8, SMG9, SMIM1, SMIM10, SMIM10L1, SMIM10L2A, SMIM10L2B, SMIM12, SMIM14, SMIM15, SMIM19, SMIM20, SMIM22, SMIM26, SMIM29, SMIM30, SMIM33, SMIM7, SMIM8, SMKR1, SMLR1, SMNDC1, SMO, SMOC2,
SMPD1, SMPD2, SMPD3, SMS, SMTN, SMU1, SMUG1, SMURF1, SMYD2, SMYD3, SMYD4, SMYD5, SNAI1, SNAI2, SNAP23, SNAP25, SNAP29, SNAP47, SNAPC2, SNAPC3, SNAPC4, SNAPC5, SNAPIN, SNCA, SNCG,
SND1, SNF8, SNIP1, SNRNP200, SNRNP25, SNRNP27, SNRNP35, SNRNP40, SNRNP70, SNRPA, SNRPA1, SNRPB, SNRPB2, SNRPC, SNRPD1, SNRPD2, SNRPD3, SNRPE, SNRPG, SNTB2, SNTG1, SNTG2, SNU13, SNUPN, SNW1,
SNX1, SNX10, SNX12, SNX14, SNX15, SNX16, SNX17, SNX18, SNX19, SNX21, SNX24, SNX25, SNX27, SNX29, SNX3, SNX30, SNX33, SNX4, SNX5, SNX6, SNX7, SNX8, SNX9, SOAT1, SOCS2,
SOCS3, SOCS4, SOCS5, SOCS6, SOCS7, SOD2, SON, SORBS1, SORBS2, SORBS3, SORL1, SORT1, SOS1, SOS2, SOWAHC, SOX13, SOX6, SOX8, SP1, SP100, SP110, SP140, SP140L, SP2, SP3,
SP4, SP6, SP7, SPA17, SPAAR, SPACA4, SPACA5, SPACA6, SPACDR, SPAG1, SPAG16, SPAG4, SPAG7, SPAG8, SPAG9, SPARC, SPAST, SPATA1, SPATA12, SPATA13, SPATA17, SPATA2, SPATA20, SPATA24, SPATA2L,
SPATA33, SPATA4, SPATA6, SPATA6L, SPATS2, SPATS2L, SPCS1, SPCS2, SPCS3, SPDEF, SPDYC, SPECC1, SPECC1L, SPEF2, SPEG, SPEN, SPESP1, SPG11, SPG21, SPG7, SPHK1, SPHK2, SPI1, SPICE1, SPIDR,
SPIN1, SPIN2A, SPIN2B, SPIN3, SPIN4, SPINK4, SPINT1, SPINT2, SPIRE1, SPIRE2, SPMAP2, SPMIP4, SPN, SPNS1, SPOCD1, SPON2, SPOP, SPOPL, SPOUT1, SPPL2A, SPPL2B, SPPL3, SPR, SPRED1, SPRED2,
SPRED3, SPRING, SPRTN, SPRY1, SPRY2, SPRY3, SPRY4, SPRYD3, SPRYD7, SPSB1, SPSB2, SPTAN1, SPTBN1, SPTLC1, SPTLC2, SPTSSB, SPTY2D1, SPX, SQOR, SQSTM1, SRA1, SRBD1, SRC, SRCIN1, SRD5A1,
SRD5A3, SREBF1, SREK1, SREK1IP1, SRFBP1, SRGAP1, SRGAP3, SRM, SRP14, SRP19, SRP54, SRP68, SRP9, SRPK2, SRPRA, SRRM2, SRRM3, SRRM5, SRRT, SRSF1, SRSF11, SRSF2, SRSF4, SRSF5, SRSF7,
SRSF8, SRSF9, SRXN1, SS18, SS18L1, SS18L2, SSB, SSBP1, SSBP2, SSBP3, SSBP4, SSC5D, SSH1, SSH2, SSH3, SSNA1, SSPOP, SSR1, SSR2, SSR3, SSR4, SSRP1, SSTR5, SSU72, ST13,
ST18, ST20, ST3GAL1, ST3GAL2, ST3GAL4, ST3GAL5, ST3GAL6, ST6GALNAC1, ST6GALNAC2, ST6GALNAC6, ST7, ST7L, ST8SIA1, ST8SIA6, STAG1, STAG2, STAG3, STAM2, STAMBP, STAMBPL1, STAP2, STARD10, STARD13, STARD3, STARD3NL,
STARD4, STARD5, STARD6, STARD7, STAT1, STAT2, STAT3, STAT5A, STAT5B, STAT6, STAU1, STAU2, STC2, STEAP1, STEAP1B, STEAP2, STEAP4, STEEP1, STIL, STIM1, STIM2, STIMATE, STIMATE-MUSTN1, STING1, STIP1,
STK10, STK11IP, STK16, STK17A, STK24, STK25, STK26, STK3, STK32B, STK32C, STK35, STK36, STK38L, STK39, STK4, STK40, STKLD1, STMN3, STMP1, STN1, STOM, STOML1, STOML2, STON2, STOX1,
STPG1, STPG2, STRA6, STRADA, STRADB, STRAP, STRIP1, STRN, STRN3, STRN4, STT3A, STT3B, STUB1, STX10, STX11, STX12, STX16, STX16-NPEPL1, STX18, STX2, STX3, STX4, STX5, STX6, STX8,
STXBP1, STXBP2, STXBP3, STXBP5, STXBP5L, STYK1, STYXL1, STYXL2, SUB1, SUCLA2, SUCLG2, SUCNR1, SUDS3, SUGCT, SUGP1, SUGP2, SUGT1, SULT1A2, SULT1B1, SULT1C2, SULT1C4, SUMF2, SUMO1, SUMO2, SUN1,
SUN2, SUOX, SUPT16H, SUPT20H, SUPT3H, SUPT4H1, SUPT5H, SUPT6H, SUPT7L, SURF1, SURF2, SURF4, SURF6, SUSD1, SUSD4, SUV39H2, SUZ12, SV2A, SVBP, SVIL, SVIP, SVOP, SWAP70, SWSAP1, SWT1,
SYAP1, SYBU, SYCE2, SYCE3, SYCP2, SYCP2L, SYDE1, SYDE2, SYF2, SYK, SYMPK, SYNCRIP, SYNDIG1, SYNE1, SYNE2, SYNE4, SYNGAP1, SYNGR2, SYNJ1, SYNJ2, SYNM, SYNPO, SYNRG, SYPL1, SYS1,
SYS1-DBNDD2, SYT1, SYT11, SYT16, SYT5, SYT7, SYT8, SYTL1, SYTL2, SYVN1, SZRD1, SZT2, TAB1, TAB2, TAB3, TACC1, TACC3, TACO1, TADA1, TADA2B, TADA3, TAF1, TAF10, TAF11, TAF12,
TAF13, TAF1A, TAF1B, TAF1C, TAF1D, TAF2, TAF3, TAF4, TAF5, TAF5L, TAF6, TAF6L, TAF7, TAF8, TAF9, TAFA2, TAFA3, TAFAZZIN, TAGLN2, TAMM41, TANC1, TANGO2, TANGO6, TANK, TAOK3,
TAP2, TAPBPL, TAPT1, TARBP2, TARS1, TARS2, TARS3, TAS1R1, TAS2R14, TASOR, TASOR2, TASP1, TATDN1, TATDN2, TATDN3, TAX1BP1, TBC1D1, TBC1D10A, TBC1D10B, TBC1D10C, TBC1D13, TBC1D14, TBC1D15, TBC1D16, TBC1D17,
TBC1D19, TBC1D2, TBC1D22A, TBC1D23, TBC1D24, TBC1D25, TBC1D30, TBC1D4, TBC1D5, TBC1D7, TBC1D8, TBC1D9, TBC1D9B, TBCB, TBCC, TBCD, TBCE, TBCEL, TBCK, TBK1, TBL1X, TBL1XR1, TBL1Y, TBL3, TBP,
TBPL1, TBX1, TBX10, TBX18, TBX2, TBX3, TBX6, TBXA2R, TBXAS1, TCAF1, TCAP, TCEA1, TCEA2, TCEANC, TCEANC2, TCERG1L, TCF12, TCF15, TCF25, TCF3, TCF4, TCF7, TCF7L1, TCHP, TCIRG1,
TCN1, TCN2, TCOF1, TCP1, TCP11, TCP11L2, TCTA, TCTN1, TCTN3, TDG, TDP1, TDP2, TDRD12, TDRD3, TDRD7, TDRP, TEAD2, TEAD3, TEAD4, TEC, TECPR1, TECPR2, TECR, TEDC1, TEDC2,
TEF, TEFM, TELO2, TEN1, TENT2, TENT4A, TENT4B, TENT5A, TENT5C, TENT5D, TEP1, TEPSIN, TERF1, TERF2, TERF2IP, TES, TESC, TESK1, TESMIN, TET2, TET3, TEX10, TEX14, TEX19, TEX2,
TEX22, TEX261, TEX264, TEX36, TEX9, TFAM, TFAP2A, TFAP4, TFB1M, TFB2M, TFCP2, TFCP2L1, TFDP1, TFDP2, TFE3, TFEB, TFF2, TFG, TFIP11, TFPI, TFPT, TFRC, TG, TGDS, TGFA,
TGFB1, TGFB1I1, TGFB2, TGFBI, TGFBR1, TGFBR2, TGFBR3, TGFBR3L, TGIF1, TGIF2, TGIF2-RAB5IF, TGM2, TGOLN2, TGS1, THADA, THAP1, THAP10, THAP11, THAP12, THAP2, THAP3, THAP4, THAP5, THAP6, THAP7,
THAP8, THBS1, THBS3, THEM4, THEM6, THG1L, THNSL2, THOC1, THOC2, THOC5, THOC6, THOC7, THOP1, THRAP3, THRB, THSD1, THSD4, THTPA, THUMPD2, THUMPD3, THY1, THYN1, TICAM1, TICAM2, TIFA,
TIGAR, TIGD1, TIGD2, TIGD4, TIGD5, TIGD6, TIGD7, TIMCC, TIMM10, TIMM10B, TIMM13, TIMM17A, TIMM17B, TIMM21, TIMM22, TIMM23, TIMM23B, TIMM29, TIMM44, TIMM8A, TIMM9, TIMMDC1, TIMP1, TINCR, TINF2,
TIPARP, TIPE1, TIPIN, TIPRL, TIRAP, TJP1, TJP2, TJP3, TK2, TKFC, TKT, TLCD1, TLCD3A, TLCD3B, TLCD4-RWDD3, TLCD5, TLE1, TLE2, TLE3, TLE5, TLE6, TLK1, TLK2, TLN1, TLN2,
TLNRD1, TLR1, TLR4, TLR6, TM2D1, TM2D2, TM2D3, TM4SF1, TM4SF19, TM7SF3, TM9SF1, TM9SF2, TM9SF3, TM9SF4, TMA16, TMA7, TMBIM4, TMBIM6, TMC1, TMC4, TMC6, TMC7, TMC8, TMCC2, TMCO1,
TMCO4, TMCO6, TMED10, TMED2, TMED3, TMED4, TMED5, TMED7, TMED8, TMED9, TMEFF2, TMEM101, TMEM102, TMEM105, TMEM106B, TMEM106C, TMEM11, TMEM115, TMEM116, TMEM120A, TMEM121, TMEM121B, TMEM123, TMEM125, TMEM126A,
TMEM127, TMEM128, TMEM129, TMEM131, TMEM131L, TMEM132A, TMEM132B, TMEM134, TMEM138, TMEM140, TMEM147, TMEM14A, TMEM14B, TMEM14C, TMEM150C, TMEM154, TMEM156, TMEM160, TMEM161B, TMEM164, TMEM165, TMEM167A, TMEM167B, TMEM168, TMEM175,
TMEM178B, TMEM179B, TMEM181, TMEM182, TMEM184A, TMEM184B, TMEM184C, TMEM185B, TMEM186, TMEM187, TMEM198, TMEM200A, TMEM200B, TMEM201, TMEM203, TMEM204, TMEM208, TMEM209, TMEM210, TMEM212, TMEM214, TMEM216, TMEM218, TMEM219, TMEM222,
TMEM223, TMEM230, TMEM232, TMEM234, TMEM238, TMEM242, TMEM243, TMEM245, TMEM247, TMEM248, TMEM250, TMEM254, TMEM255B, TMEM256, TMEM256-PLSCR3, TMEM258, TMEM259, TMEM26, TMEM263, TMEM267, TMEM268, TMEM33, TMEM35B, TMEM37, TMEM38A,
TMEM39A, TMEM39B, TMEM41A, TMEM41B, TMEM43, TMEM44, TMEM45A, TMEM50A, TMEM50B, TMEM51, TMEM53, TMEM54, TMEM59, TMEM60, TMEM62, TMEM63A, TMEM64, TMEM65, TMEM67, TMEM68, TMEM69, TMEM70, TMEM71, TMEM74B, TMEM79,
TMEM80, TMEM87A, TMEM87B, TMEM8B, TMEM91, TMEM94, TMEM98, TMEM9B, TMF1, TMIE, TMIGD1, TMLHE, TMOD2, TMPO, TMPRSS2, TMSB15A, TMSB15B, TMSB4X, TMT1A, TMTC2, TMTC3, TMUB1, TMUB2, TMX1, TMX3,
TMX4, TNC, TNFAIP1, TNFAIP2, TNFAIP3, TNFAIP8, TNFRSF10A, TNFRSF10B, TNFRSF11B, TNFRSF12A, TNFRSF14, TNFRSF18, TNFRSF19, TNFRSF1A, TNFSF12, TNFSF13, TNFSF18, TNFSF9, TNIK, TNIP1, TNIP2, TNK1, TNK2, TNKS2, TNNC2,
TNNI2, TNNI3K, TNNT1, TNPO1, TNPO2, TNPO3, TNRC18, TNRC6A, TNRC6B, TNRC6C, TNS2, TNS3, TOB1, TOB2, TOE1, TOGARAM1, TOLLIP, TOM1L1, TOM1L2, TOMM20, TOMM20L, TOMM22, TOMM34, TOMM40, TOMM40L,
TOMM5, TOMM6, TOMM70, TONSL, TOP1MT, TOP2B, TOP3A, TOP3B, TOPBP1, TOPORS, TOR1A, TOR1AIP1, TOR1B, TOR2A, TOR3A, TOR4A, TOX, TOX4, TP53, TP53BP1, TP53BP2, TP53I13, TP53I3, TP53INP1, TP53RK,
TP53TG5, TPD52, TPD52L1, TPD52L2, TPGS1, TPGS2, TPH2, TPK1, TPM1, TPM2, TPM3, TPM4, TPMT, TPP2, TPR, TPRA1, TPRG1, TPRG1L, TPRKB, TPRN, TPST1, TPT1, TPX2, TRA2B, TRABD,
TRAC, TRADD, TRAF1, TRAF2, TRAF3, TRAF3IP2, TRAF4, TRAF6, TRAF7, TRAFD1, TRAIP, TRAJ10, TRAJ59, TRAJ7, TRAK1, TRAK2, TRAM1, TRAM1L1, TRAM2, TRANK1, TRAP1, TRAPPC1, TRAPPC10, TRAPPC11, TRAPPC12,
TRAPPC13, TRAPPC14, TRAPPC2, TRAPPC2B, TRAPPC2L, TRAPPC3, TRAPPC3L, TRAPPC4, TRAPPC6B, TRAPPC8, TRAPPC9, TRAV8-7, TRBV12-4, TRBV13, TRBV30, TRDMT1, TRDV3, TREM1, TRERF1, TREX1, TRGV1, TRGV9, TRIAP1, TRIB1, TRIB2,
TRIB3, TRIL, TRIM11, TRIM13, TRIM15, TRIM16, TRIM16L, TRIM21, TRIM23, TRIM24, TRIM25, TRIM26, TRIM27, TRIM3, TRIM33, TRIM35, TRIM36, TRIM37, TRIM38, TRIM39, TRIM4, TRIM41, TRIM44, TRIM46, TRIM47,
TRIM5, TRIM52, TRIM56, TRIM59, TRIM6, TRIM6-TRIM34, TRIM62, TRIM63, TRIM65, TRIM66, TRIM67, TRIM69, TRIM7, TRIM8, TRIM9, TRIO, TRIOBP, TRIP10, TRIP11, TRIP12, TRIP13, TRIP4, TRIP6, TRMO, TRMT1,
TRMT10A, TRMT10B, TRMT11, TRMT112, TRMT13, TRMT1L, TRMT2A, TRMT44, TRMT5, TRMT6, TRMT61A, TRMT9B, TRMU, TRNAU1AP, TRNP1, TRNT1, TRO, TRPC4AP, TRPM2, TRPM4, TRPM7, TRPM8, TRPT1, TRPV2, TRPV3,
TRUB2, TSC1, TSC2, TSC22D1, TSC22D3, TSC22D4, TSEN15, TSEN2, TSEN34, TSEN54, TSFM, TSG101, TSGA10, TSHR, TSHZ1, TSHZ2, TSHZ3, TSKU, TSLIG1, TSLIG2, TSLIG3B, TSLIG3C, TSN, TSNARE1, TSNAX,
TSNAX-DISC1, TSNAXIP1, TSPAN1, TSPAN10, TSPAN11, TSPAN12, TSPAN14, TSPAN15, TSPAN19, TSPAN31, TSPAN32, TSPAN33, TSPAN4, TSPAN5, TSPAN6, TSPAN9, TSPO, TSR1, TSR2, TSR3, TSSC4, TSSK3, TSSK6, TSTD1, TSTD2,
TSTD3P, TTC1, TTC12, TTC13, TTC14, TTC16, TTC17, TTC19, TTC21A, TTC21B, TTC23, TTC23L, TTC27, TTC28, TTC3, TTC31, TTC32, TTC38, TTC39A, TTC39B, TTC39C, TTC4, TTC6, TTC7A, TTC7B,
TTC8, TTC9, TTC9C, TTF1, TTF2, TTI1, TTI2, TTK, TTL, TTLL12, TTLL13, TTLL3, TTLL5, TTLL7, TTPA, TTPAL, TTYH2, TTYH3, TUBA1A, TUBA1B, TUBA1C, TUBA3C, TUBA4A, TUBA4B, TUBAL3,
TUBB, TUBB2A, TUBB3, TUBB4A, TUBB4B, TUBB6, TUBG1, TUBGCP2, TUBGCP3, TUBGCP4, TUBGCP6, TUFM, TULP2, TULP3, TULP4, TUNAR, TUSC2, TUSC3, TUT1, TUT4, TUT7, TVP23B, TWF1, TXK, TXLNA,
TXLNB, TXN2, TXNDC11, TXNDC12, TXNDC15, TXNDC17, TXNDC5, TXNDC9, TXNIP, TXNL1, TXNL4A, TXNL4B, TXNRD1, TXNRD2, TYK2, TYMP, TYMS, TYR, TYRO3, TYRP1, TYSND1, TYW1B, TYW2, TYW3, TYW5,
TZMP1, U2AF1L4, U2AF2, U2SURP, UACA, UAP1, UAP1L1, UBA1, UBA2, UBA5, UBA52, UBA6, UBA7, UBAC1, UBAC2, UBALD1, UBALD2, UBAP2L, UBB, UBC, UBE2A, UBE2B, UBE2C, UBE2D1, UBE2D2,
UBE2D3, UBE2E1, UBE2E2, UBE2E3, UBE2F, UBE2F-SCLY, UBE2G1, UBE2G2, UBE2I, UBE2J2, UBE2K, UBE2L3, UBE2L5, UBE2M, UBE2N, UBE2O, UBE2Q1, UBE2S, UBE2V1, UBE2V2, UBE2Z, UBE3A, UBE3B, UBE3C, UBE3D,
UBE4A, UBE4B, UBFD1, UBIAD1, UBL3, UBL4A, UBL5, UBL7, UBLCP1, UBN1, UBN2, UBOX5, UBP1, UBQLN1, UBQLN4, UBR1, UBR2, UBR4, UBR5, UBR7, UBTD2, UBTF, UBXN1, UBXN10, UBXN2A,
UBXN2B, UBXN4, UBXN6, UBXN8, UCHL3, UCHL5, UCK1, UCK2, UCKL1, UCN2, UCP3, UEVLD, UFC1, UFD1, UFL1, UFM1, UFSP1, UGCG, UGDH, UGGT1, UGGT2, UGP2, UGT1A5, UGT2B7, UHMK1,
UHRF1, UHRF2, UIMC1, ULBP1, ULK2, ULK3, ULK4, UMAD1, UMPS, UNC13A, UNC13B, UNC13D, UNC45A, UNC50, UNC5A, UNC5B, UNC80, UNC93B1, UNK, UNKL, UPF1, UPF2, UPF3A, UPF3B, UPK1B,
UPK2, UPP1, UPP2, UPRT, UQCC1, UQCC3, UQCC4, UQCC5, UQCC6, UQCR10, UQCR11, UQCRH, UQCRQ, URB1, URB2, URGCP, URGCP-MRPS24, URI1, URM1, UROD, UROS, USB1, USE1, USF1, USF2,
USF3, USO1, USP1, USP10, USP11, USP15, USP16, USP19, USP2, USP20, USP22, USP24, USP25, USP27X, USP28, USP3, USP30, USP31, USP32, USP33, USP34, USP35, USP36, USP37, USP39,
USP4, USP40, USP41P, USP42, USP43, USP46, USP48, USP49, USP50, USP6NL, USP7, USP8, USP9X, USPL1, UST, UTP11, UTP14A, UTP15, UTP18, UTP23, UTP25, UTP3, UTP4, UTP6, UTRN,
UTS2B, UVRAG, UVSSA, UXS1, UXT, VAC14, VAMP1, VAMP2, VAMP3, VAMP4, VAMP5, VAMP7, VAMP8, VANGL1, VANGL2, VAPA, VARS1, VARS2, VASH1, VASN, VASP, VAT1, VAT1L, VAV2, VAV3,
VCAM1, VCF1, VCP, VCPIP1, VCPKMT, VDAC1, VDAC2, VDR, VEGFA, VEPH1, VEZF1, VGLL2, VGLL3, VGLL4, VHL, VILL, VIM, VIPAS39, VIPR1, VIRMA, VLDLR, VMA12, VMA21, VMA22, VMAC,
VMO1, VMP1, VNN3P, VOPP1, VPS11, VPS13A, VPS13B, VPS13C, VPS13D, VPS16, VPS18, VPS25, VPS26B, VPS26C, VPS28, VPS29, VPS33A, VPS33B, VPS36, VPS37A, VPS37B, VPS37C, VPS37D, VPS39, VPS41,
VPS45, VPS4A, VPS4B, VPS50, VPS51, VPS52, VPS53, VPS72, VPS8, VPS9D1, VRK2, VRK3, VRTN, VSIG10, VSIG10L, VSTM5, VTA1, VTCN1, VTI1A, VTI1B, VWA1, VWA2, VWA5A, VWA7, VWA8,
VWDE, VXN, WAC, WARS1, WAS, WASF1, WASF2, WASF3, WASHC2A, WASHC2C, WASHC3, WASHC4, WASHC5, WASL, WBP1, WBP11, WBP1L, WBP2, WBP4, WDCP, WDFY1, WDFY2, WDFY3, WDHD1, WDPCP,
WDR1, WDR11, WDR12, WDR13, WDR17, WDR18, WDR24, WDR25, WDR26, WDR27, WDR3, WDR31, WDR33, WDR35, WDR36, WDR37, WDR38, WDR4, WDR41, WDR43, WDR44, WDR45, WDR45B, WDR46, WDR48,
WDR53, WDR54, WDR55, WDR59, WDR5B, WDR62, WDR7, WDR70, WDR73, WDR74, WDR75, WDR76, WDR77, WDR81, WDR82, WDR83, WDR83OS, WDR87, WDR89, WDR90, WDR91, WDSUB1, WEE1, WFDC2, WFDC3,
WFS1, WHR1, WHRN, WIPF1, WIPF2, WIPI1, WIPI2, WLS, WNK1, WNK4, WNT10A, WNT10B, WNT5A, WNT7B, WNT9A, WRAP53, WRAP73, WRNIP1, WSB1, WSB2, WSCD1, WSCD2, WTAP, WTIP, WWC1,
WWC2, WWC3, WWOX, WWP1, WWP2, WWTR1, XAB2, XBP1, XCL1, XDH, XIAP, XKR5, XKR6, XKR7, XKR9, XPC, XPNPEP1, XPNPEP3, XPO1, XPO5, XPO6, XPO7, XPOT, XRCC2, XRCC4,
XRCC5, XRCC6, XRN1, XRN2, XRRA1, XTBD1, XXYLT1, XYLT2, YAE1, YAF2, YAP1, YARS1, YBEY, YBX1, YBX2, YDJC, YEATS2, YES1, YIF1A, YIF1B, YIPF1, YIPF2, YIPF3, YIPF4, YIPF5,
YIPF7, YJU2, YJU2B, YKT6, YLPM1, YME1L1, YPEL1, YPEL3, YRDC, YTHDC1, YTHDF1, YTHDF2, YTHDF3, YWHAB, YWHAE, YWHAG, YWHAH, YWHAQ, YWHAZ, YY1, YY1AP1, ZAP70, ZAR1L, ZBBX, ZBED1,
ZBED11, ZBED4, ZBED5, ZBED6, ZBED8, ZBED8L, ZBTB1, ZBTB10, ZBTB11, ZBTB12, ZBTB14, ZBTB16, ZBTB17, ZBTB18, ZBTB20, ZBTB21, ZBTB24, ZBTB25, ZBTB26, ZBTB33, ZBTB34, ZBTB35, ZBTB37, ZBTB38, ZBTB39,
ZBTB4, ZBTB40, ZBTB41, ZBTB42, ZBTB43, ZBTB45, ZBTB47, ZBTB48, ZBTB49, ZBTB6, ZBTB7A, ZBTB7B, ZBTB9, ZC2HC1A, ZC2HC1B, ZC2HC1C, ZC3H10, ZC3H11A, ZC3H11D, ZC3H12A, ZC3H12C, ZC3H13, ZC3H15, ZC3H18, ZC3H3,
ZC3H4, ZC3H6, ZC3H7A, ZC3H7B, ZC3HAV1, ZC3HAV1L, ZC3HC1, ZC4H2, ZCCHC10, ZCCHC14, ZCCHC17, ZCCHC18, ZCCHC2, ZCCHC24, ZCCHC4, ZCCHC7, ZCCHC8, ZCCHC9, ZCRB1, ZCWPW1, ZCWPW2, ZDHHC1, ZDHHC12, ZDHHC13, ZDHHC15,
ZDHHC16, ZDHHC17, ZDHHC18, ZDHHC2, ZDHHC20, ZDHHC21, ZDHHC23, ZDHHC24, ZDHHC4, ZDHHC5, ZDHHC6, ZDHHC7, ZDHHC9, ZEB1, ZER1, ZFAND1, ZFAND2A, ZFAND3, ZFAND4, ZFAND5, ZFAND6, ZFAT, ZFC3H1, ZFHX2, ZFHX3,
ZFHX4, ZFP14, ZFP28, ZFP3, ZFP30, ZFP36, ZFP36L1, ZFP36L2, ZFP37, ZFP41, ZFP62, ZFP64, ZFP69, ZFP69B, ZFP91, ZFP91-CNTF, ZFPL1, ZFPM2, ZFTRAF1, ZFX, ZFYVE1, ZFYVE16, ZFYVE19, ZFYVE21, ZFYVE26,
ZFYVE27, ZFYVE9, ZG16B, ZGPAT, ZGRF1, ZHX1, ZHX3, ZIC2, ZKSCAN1, ZKSCAN2, ZKSCAN3, ZKSCAN4, ZKSCAN5, ZKSCAN7, ZKSCAN8, ZMAT1, ZMAT3, ZMIZ1, ZMIZ2, ZMPSTE24, ZMYM2, ZMYM5, ZMYND12, ZMYND8, ZNF101,
ZNF106, ZNF107, ZNF112, ZNF114, ZNF117, ZNF12, ZNF121, ZNF132, ZNF133, ZNF134, ZNF136, ZNF138, ZNF140, ZNF141, ZNF142, ZNF143, ZNF148, ZNF155, ZNF16, ZNF160, ZNF165, ZNF169, ZNF174, ZNF175, ZNF18,
ZNF180, ZNF181, ZNF182, ZNF184, ZNF189, ZNF19, ZNF195, ZNF197, ZNF2, ZNF20, ZNF200, ZNF202, ZNF205, ZNF207, ZNF212, ZNF213, ZNF214, ZNF215, ZNF217, ZNF219, ZNF221, ZNF222, ZNF223, ZNF224, ZNF225,
ZNF226, ZNF227, ZNF229, ZNF23, ZNF230, ZNF232, ZNF233, ZNF234, ZNF235, ZNF239, ZNF24, ZNF25, ZNF250, ZNF251, ZNF254, ZNF256, ZNF26, ZNF260, ZNF263, ZNF264, ZNF266, ZNF267, ZNF268, ZNF274, ZNF275,
ZNF276, ZNF277, ZNF28, ZNF280A, ZNF280C, ZNF280D, ZNF283, ZNF284, ZNF285, ZNF286A, ZNF287, ZNF292, ZNF3, ZNF300, ZNF302, ZNF304, ZNF311, ZNF316, ZNF317, ZNF318, ZNF319, ZNF320, ZNF321P, ZNF322, ZNF324,
ZNF324B, ZNF326, ZNF329, ZNF331, ZNF333, ZNF335, ZNF337, ZNF33B, ZNF34, ZNF341, ZNF343, ZNF345, ZNF346, ZNF347, ZNF35, ZNF350, ZNF354A, ZNF354B, ZNF354C, ZNF362, ZNF367, ZNF382, ZNF383, ZNF384, ZNF394,
ZNF395, ZNF396, ZNF397, ZNF398, ZNF404, ZNF407, ZNF408, ZNF41, ZNF410, ZNF414, ZNF415, ZNF416, ZNF417, ZNF419, ZNF420, ZNF425, ZNF429, ZNF43, ZNF432, ZNF436, ZNF438, ZNF439, ZNF44, ZNF440, ZNF441,
ZNF443, ZNF444, ZNF446, ZNF449, ZNF45, ZNF451, ZNF460, ZNF461, ZNF462, ZNF468, ZNF470, ZNF473, ZNF48, ZNF480, ZNF484, ZNF485, ZNF486, ZNF487, ZNF490, ZNF491, ZNF493, ZNF496, ZNF500, ZNF501, ZNF503,
ZNF506, ZNF507, ZNF510, ZNF511, ZNF511-PRAP1, ZNF512, ZNF513, ZNF514, ZNF517, ZNF518A, ZNF521, ZNF524, ZNF528, ZNF529, ZNF530, ZNF536, ZNF543, ZNF544, ZNF546, ZNF547, ZNF548, ZNF549, ZNF550, ZNF551, ZNF554,
ZNF555, ZNF557, ZNF558, ZNF561, ZNF562, ZNF563, ZNF564, ZNF567, ZNF568, ZNF569, ZNF570, ZNF572, ZNF573, ZNF574, ZNF575, ZNF576, ZNF577, ZNF579, ZNF580, ZNF581, ZNF582, ZNF584, ZNF585A, ZNF585B, ZNF586,
ZNF587, ZNF587B, ZNF589, ZNF592, ZNF593, ZNF594, ZNF596, ZNF597, ZNF598, ZNF599, ZNF600, ZNF605, ZNF606, ZNF609, ZNF610, ZNF611, ZNF613, ZNF615, ZNF616, ZNF619, ZNF620, ZNF621, ZNF622, ZNF623, ZNF625,
ZNF625-ZNF20, ZNF627, ZNF628, ZNF629, ZNF641, ZNF644, ZNF646, ZNF653, ZNF654, ZNF655, ZNF664, ZNF668, ZNF669, ZNF670, ZNF670-ZNF695, ZNF671, ZNF672, ZNF674, ZNF675, ZNF677, ZNF678, ZNF680, ZNF681, ZNF682, ZNF684,
ZNF687, ZNF688, ZNF689, ZNF69, ZNF691, ZNF692, ZNF696, ZNF697, ZNF699, ZNF7, ZNF70, ZNF700, ZNF701, ZNF703, ZNF704, ZNF705A, ZNF706, ZNF707, ZNF708, ZNF709, ZNF717, ZNF718, ZNF721, ZNF724, ZNF727,
ZNF730, ZNF736, ZNF737, ZNF74, ZNF740, ZNF746, ZNF747, ZNF75A, ZNF75D, ZNF76, ZNF761, ZNF763, ZNF765, ZNF766, ZNF768, ZNF770, ZNF773, ZNF774, ZNF775, ZNF776, ZNF778, ZNF780A, ZNF780B, ZNF782, ZNF783,
ZNF785, ZNF786, ZNF787, ZNF79, ZNF790, ZNF791, ZNF792, ZNF799, ZNF800, ZNF805, ZNF808, ZNF81, ZNF813, ZNF816, ZNF821, ZNF823, ZNF827, ZNF829, ZNF83, ZNF830, ZNF836, ZNF839, ZNF84, ZNF841, ZNF846,
ZNF85, ZNF860, ZNF865, ZNF875, ZNF878, ZNF879, ZNF880, ZNF91, ZNF92, ZNFX1, ZNHIT1, ZNHIT2, ZNRD2, ZNRF1, ZNRF2, ZP1, ZPLD1, ZPR1, ZRANB2, ZRANB3, ZRSR2, ZSCAN12, ZSCAN16, ZSCAN20, ZSCAN21,
ZSCAN22, ZSCAN23, ZSCAN25, ZSCAN26, ZSCAN29, ZSCAN30, ZSCAN31, ZSCAN32, ZSCAN5A, ZSCAN9, ZSWIM3, ZSWIM4, ZSWIM6, ZSWIM7, ZSWIM8, ZSWIM9, ZUP1, ZW10, ZWILCH, ZXDC, ZYG11A, ZYX, ZZEF1, ZZZ3
